GO term: cytidine to uridine editing
Species: Xenopus laevis
Database: Gene Ontology annotations
Description: The conversion of a cytosine residue to uridine in an RNA molecule by deamination.
Identifier: GO:0016554
Parent terms: is a base conversion or substitution editing
Aspect: biological process
Evidence codes: IEA electronic annotation

Genes annotated directly (1):
- a1cf.L (APOBEC1 complementation factor L homeolog): acts upstream of or within, IEA
